Organism: Homo sapiens
Source: UniBind robust binding sites (part 3 of 4)
Method: ChIP-seq peaks with a well-placed motif match, within 1000 bases of a transcription start site; from most of the collection's experiments

Genes with a site, most supported first, continued:
ENSG00000141979 TMEM38A SMIM7 ENSG00000268790 MYO9B HAUS8 OCEL1 NR2F6 ABHD8 MRPL34 MVB12A AC010319.3 SLC27A1 PGLS PGLS-DT COLGALT1 UNC13A FCHO1 KCNN1 ARRDC2 PIK3R2 ENSG00000268173 IFI30 IQCN PGPEP1
SSBP4 ISYNA1 ELL FKBP8 REX1BD CRLF1 TMEM59L KLHL26 GDF1 CERS1 SUGP2 ARMC6 GATAD2A CILP2 GMIP ZNF101 ENSG00000269107 ENSG00000283201 AC092329.4 LINC00662 LINC02987 VSTM2B VSTM2B-DT AC011474.2 PLEKHF1
AC005597.1 TSHZ3 ENSG00000267662 ANKRD27 NUDT19 ENSG00000267475 AC008738.3 AC008738.5 CEBPA CEBPA-DT CHST8 KCTD15 ZNF792 SCN1B FXYD5 USF2 ENSG00000280194 SYNE4 ALKBH6 ENSG00000248101 LOC101927572 CAPNS1 ZFP30 ZNF607 ENSG00000267552
GGN SPRED3 TSLIG3C RASGRP4 LGALS7 FBXO27 ZNF780A AC005614.1 ENSG00000269749 MAP3K10 TTC9B SHKBP1 CYP2S1 AXL HNRNPUL1 TGFB1 AC011462.4 RABAC1 ATP1A3 ENSG00000285505 ZNF574 GRIK5 POU2F2 ENSG00000254887 MIR4323
DEDD2 ZNF526 TMEM145 MEGF8 PHLDB3 ZNF235 PVR BCAM APOE APOC1P1 GEMIN7 PPP1R37 ENSG00000267348 AC005757.1 MARK4 CKM ERCC2 FOSB RTN2 PPM1N VASP EML2-AS1 QPCTL SNRPD2 ENSG00000267395
FOXA3 IRF2BP1 NOVA2 CCDC61 IGFL4 HIF3A ENSG00000269151 CCDC8 AC008635.1 STRN4 FKRP SLC1A5 NPAS1 MIR3190 MIR3191 DHX34 ENSG00000288827 MEIS3 SLC8A2 NAPA BICRA AC010519.1 BICRA-AS2 SELENOW LIG1
ZSWIM9 ODAD1 EMP3 KDELR1 LMTK3 SACK1E SPHK2 AC022154.1 CA11 IZUMO1 HSD17B14 PLEKHA4 PPP1R15A AC026803.2 LHB ENSG00000267685 NTF4 AC008687.3 ENSG00000283663 SNRNP70 LIN7B PTH2 GFY FLT3LG ENSG00000273189
MIR150 FCGRT PRR12 RRAS PRMT1 PTOV1 PTOV1-AS1 ENSG00000269352 PNKP TBC1D17 AKT1S1 IL4I1 ATF5 NUP62 ZNF473CR ZNF473-AS1 MYH14 AC008655.1 NR1H2 ENSG00000142539 ENSG00000289950 LRRC4B SYT3 SHANK1 C19orf48P
CLDND2 ENSG00000269403 ZNF616 PPP2R1A ZNF701 ZNF83 LOC122539214 ZNF321P ZNF160 MYADM PRKCG CACNG8 CACNG6 CNOT3 TMC4 MBOAT7 TSEN34 CDC42EP5 EPS8L1 PPP1R12C AC010327.8 TNNT1 DNAAF3-AS1 AC010327.5 AC010327.7
PPP6R1 KMT5C COX6B2 GARIN5B UBE2S ISOC2 ZNF628 ENSG00000269859 NAT14 SBK2 ZNF579 ZNF524 FIZ1 ZNF865 ZNF580 CCDC106 AC008735.1 EPN1 AC008735.2 ZNF787 ZNF667-AS1 ZNF667 ZFP28 ZFP28-DT ZNF274
A1BG-AS1 RNF225 ZNF324B ZNF446 AC012313.7 TRIM28 RN7SL525P FAM110C TMEM18 TMEM18-DT ENSG00000223751 LINC01115 PXDN TRAPPC12 ADI1 LOC124907725 RNASEH1 RNASEH1-DT ENSG00000286905 ID2 ID2-AS1 ASAP2 IAH1 YWHAQ ENSG00000243491
TAF1B KLF11 RRM2 PDIA6 KCNF1 FLJ33534 CIMIP5 SLC66A3 E2F6 TRIB2 AC009486.2 MYCNOS SMC6 GEN1 KCNS3 RDH14 TTC32 ENSG00000271991 SDC1 PUM2 RHOB ENSG00000290108 GDF7 ATAD2B FKBP1B
ITSN2 NCOA1 CENPO PTRHD1 ADCY3 DNAJC27 DNAJC27-AS1 EFR3B DNMT3A ASXL2 KIF3C DPYSL5 OST4 ABHD1 PREB SLC30A3 GTF3C2 GTF3C2-AS2 NRBP1 FNDC4 LINC01460 MRPL33 PPP1CB LOC100505774 CLIP4
YPEL5 LBH GALNT14 SPAST LTBP1 CRIM1 FEZ2 STRN QPCT CDC42EP3 RMDN2 CYP1B1 CYP1B1-AS1 HNRNPLL DHX57 MORN2 SOS1 MAP4K3 MAP4K3-DT EML4 EML4-AS1 HAAO ENSG00000288886 ENSG00000232202 ZFP36L2
LINC01126 PLEKHH2 PPM1B ENSG00000273106 ENSG00000285542 ENSG00000276229 ENSG00000277809 LINC01833 ENSG00000274547 AC093833.1 AC009236.2 EPAS1 CRIPT PIGF TTC7A MCFD2 EPCAM MSH2 MSH6 FBXO11 FOXN2 LOC105374593 STON1-GTF2A1L STON1 PSME4
ACYP2 SPTBN1 EML6 ENSG00000227799 MTIF2 EFEMP1 CCDC85A LOC100129434 BCL11A PAPOLG SANBR USP34 USP34-DT XPO1 FAM161A ENSG00000289247 TMEM17 OTX1 MDH1 WDPCP UGP2 ENSG00000289943 VPS54 AFTPH ENSG00000260101
SERTAD2 SLC1A4 CEP68 LINC02245 RAB1A LOC105369167 ENSG00000226819 APLF FBXO48 PROKR1 GFPT1 AAK1 ANXA4 MXD1 PCBP1 PCBP1-AS1 C2orf42 TGFA VAX2 ENSG00000277764 TEX261 LOC105374796 ENSG00000258881 NAGK AC007881.3
ZNF638 DYSF CYP26B1 EXOC6B SPR EMX1 SFXN5 RAB11FIP5 AC010913.1 PRADC1 CCT7 FBXO41 EGR4 TET3 AC073046.1 ENSG00000257800 MOB1A DCTN1 RTKN WBP1 TTC31 CCDC142 PCGF1 AUP1 HTRA2
LOXL3 DOK1 HK2 TACR1 EVA1A MRPL19 GCFC2 AC005034.6 SUCLG1 ENSG00000289076 TMSB10 TCF7L1 SH2D6 AC062037.3 MAT2A PARTICL TMEM150A ENSG00000203363 ST3GAL5 ENSG00000232504 REEP1 CHMP3 RMND5A RNF103-CHMP3 CD8A
ENSG00000266931 ANAPC1P2 AC092651.3 RPIA EIF2AK3 ENSG00000291142 ENSG00000287362 ENSG00000291176 ADRA2B TMEM127 CIAO1 LOC105373496 KANSL3 LMAN2L CNNM4 CNNM3 ENSG00000289135 VWA3B CNGA3 AC092675.2 MGAT4A LONRF2 ENSG00000289077 TBC1D8 TBC1D8-AS1
CREG2 SLC9A2 SLC67A2 TMEM182 ENSG00000233639 POU3F3 AC018730.1 ROSSALIND TGFBRAP1 UXS1 GCC2 LIMS1 GCC2-AS1 SH3RF3 ENSG00000259863 ACOXL ANAPC1 MERTK ZC3H6 RGPD8 SLC20A1 ENSG00000237753 CKAP2L FOXD4L1 ACTR3
AC110769.2 CCDC93 ENSG00000279227 INSIG2 C1QL2 STEAP3 DBI C2orf76 TMEM37 TMEM177 GLI2 TFCP2L1 RNU4ATAC ENSG00000265451 CLASP1 NIFK-AS1 AC012508.1 AC012508.2 LOC105373604 CYP27C1 ERCC3 AC068282.1 MAP3K2 MAP3K2-DT AC068282.2
MIR4783 IWS1 LIMS2 POLR2D SAP130 HS6ST1 SMPD4 MZT2B PTPN18 AMER3 LOC124907890 ARHGEF4 ARHGEF4-AS1 LINC03124 ENSG00000230992 GPR39 LYPD1 MGAT5 TMEM163 ENSG00000287463 CCNT2 ENSG00000224043 DARS1 DARS1-AS1 CXCR4
NXPH2 QTMAN ENSG00000231079 LYPD6 RBM43 NMI RIF1 ARL6IP6 PRPF40A RPRM GALNT13 GPD2 ACVR1C UPP2 ACVR1 TANC1 WDSUB1 MARCHF7 AC009961.1 CD302 AC009961.4 LINC02478 RBMS1 GCA FIGN
GRB14 COBLL1 GALNT3 TTC21B B3GALT1 AC073050.1 STK39 CERS6 LRP2 PHOSPHO2 CFAP210 ENSG00000213160 UBR3 SP5 LINC01124 ERICH2 ENSG00000234350 TLK1 DCAF17 METTL8 CYBRD1 ENSG00000288958 ITGA6 AC078883.2 PDK1
ENSG00000225205 RAPGEF4 RAPGEF4-AS1 GPR155 ENSG00000226853 WIPF1 CHN1 HOXD13 HOXD8 MTX2 HNRNPA3 AC079305.3 MIR4444-1 NFE2L2 AC079305.1 OSBPL6 CHROMR PRKRA PJVK FKBP7 ZNF385B MIR1258 ITGA4 CERKL ITPRID2
ENSG00000260742 NCKAP1 FSIP2 ENSG00000226747 ZSWIM2 GULP1 AKAP19 MFSD6 NEMP2 NEMP2-DT GLS AC005540.1 MYO1B MYO1B-AS1 TMEFF2 STK17B HSPE1 HSPD1 FTCDNL1 SPATS2L SGO2 BZW1 BZW1-AS1 ORC2 ENSG00000183308
NDUFB3 HYCC2 CFLAR TMEM237 AC007279.2 AC069148.1 ENSG00000289026 AC064836.3 FAM117B ICA1L NRP2 ENSG00000227946 NDUFS1 EEF1B2 ADAM23 CREB1 ENSG00000223725 METTL21A FZD5 IDH1 IDH1-AS1 PIKFYVE MAP2 UNC80 KANSL1L
AC006994.2 SPAG16 ENSG00000196096 BARD1 SNHG31 FN1 ENSG00000230695 MARCHF4 DIRC3 TNS1 ARPC2 TMBIM1 PNKD CTDSP1 USP37 CNOT9 TTLL4 WNT10A LOC124906119 CDK5R2 FEV NHEJ1 CNPPD1 ENSG00000290093 ZFAND2B
TUBA4A TUBA4B DNAJB2 PTPRN DNPEP DNPEP-AS1 CHPF TMEM198 SLC4A3 RNF228 CT75 SGPP2 ACSL3 WDFY1 ENSG00000286239 SERPINE2 CUL3 IRS1 AC010735.2 RHBDD1 ENSG00000290086 TRIP12 FBXO36 SLC16A14 ITM2C
PSMD1 MIR1244-1 COPS7B PDE6D NPPC DIS3L2 EFHD1 SH3BP4 GBX2 GBX2-AS1 LRRFIP1 SCLY ASB1 TWIST2 NDUFA10 GPC1 MIR149 GPR35 KIF1A MAB21L4 SNED1 HDLBP SEPTIN2 STK25 ENSG00000289555
BOK LOC105373974 ATG4B THAP4 ING5 D2HGDH AC114730.1 GAL3ST2 NEU4 LOC124905349 PDCD1 ENSG00000233806 ZCCHC3 NRSN2-AS1 TRIB3 RBCK1 CSNK2A1 SRXN1 SCRT2 ENSG00000270299 FAM110A ENSG00000274269 RAD21L1 SNPH SDCBP2
SDCBP2-AS1 FKBP1A ENSG00000274322 MIR6869 NSFL1C SIRPA AL117335.1 PDYN-AS1 STK35 ENSG00000226644 ENSG00000286022 AL121899.4 ZNF343 ENSG00000256566 NOP56 MIR1292 EBF4 PCED1A VPS16 PTPRA MRPS26 LZTS3 ENSG00000289183 ITPA ENSG00000289494
DNAAF9 ENSG00000288577 ADISSP CDC25B LINC01730 ENSG00000274949 MAVS PANK2 ENSG00000229539 RNF24 SMOX ADRA1D PRNP SLC23A2 PCNA CDS2 GPCPD1 CHGB CRLS1 MCM8-AS1 ENSG00000182621 PLCB4 ANKEF1 AL354824.1 SNAP25
SNAP25-AS1 JAG1 ISM1 TASP1 ESF1 NDUFAF5 SEL1L2 MACROD2 KIF16B ENSG00000273998 PCSK2 AL359511.3 BFSP1 DSTN RRBP1 SNX5 MGME1 AL160411.1 ZNF133 RBBP9 DTD1 SLC24A3 ENSG00000287430 ENSG00000280229 INSM1
XRN2 AL117332.1 THBD CD93 NXT1 ENSG00000234832 LINC01431 GZF1 NAPB CST3 SYNDIG1 CST7 ACSS1 ENTPD6 PYGB ABHD12 GINS1 NINL NANP ZNF337-AS1 ZNF337 ENSG00000226465 HM13-AS1 ID1 ENSG00000289875
BCL2L1 TTLL9 DUSP15 XKR7 ENSG00000226239 ASXL1 NOL4L AL133343.1 DNMT3B MAPRE1 SNTA1 AL121906.2 CHMP4B ZNF341-AS1 RALY RALY-AS1 AHCY NCOA6 GGT7 MMP24OS ENSG00000235214 EIF6 GDF5 CEP250 CPNE1
RBM12 ROMO1 NFS1 PHF20 AL035420.1 AL035420.3 EPB41L1 DLGAP4 MYL9 SAMHD1 RBL1 AL136172.1 MANBAL BLCAP AL109614.1 VSTM2L TGM2 ENSG00000235408 SNHG17 SNORA71D SNHG11 RALGAPB SLC32A1 PPP1R16B SACK1D
DHX35 ENSG00000261431 AL023803.3 MAFB TOP1 PLCG1 PLCG1-AS1 ZHX3 SRSF6 ENSG00000288000 L3MBTL1 MYBL2 TOX2 GDAP1L1 TTPAL PKIG ADA CCN5 YWHAB AL008725.1 PABPC1L WFDC5 SDC4 UBE2C TNNC2
SNX21 ACOT8 ZSWIM3 CTSA NEURL2 PCIF1 AL162458.1 ZNF335 SLC12A5 SLC12A5-AS1 SLC35H1 LOC124904917 ELMO2 SLC2A10 ENSG00000289895 NCOA3 SULF2 PREX1 ZNFX1 ZFAS1 SNORD12C ENSG00000274760 ENSG00000277830 ENSG00000283529 ENSG00000290421
KCNB1 B4GALT5 RNF114 SNAI1 UBE2V1 PEDS1-UBE2V1 PEDS1 CEBPB-AS1 LINC01270 LINC01271 PTPN1 PARD6B BCAS4 ADNP ADNP-AS1 KCNG1 NFATC2 ATP9A ZFP64 TSHZ2 CYP24A1 PFDN4 RTF2 TFAP2C BMP7
LOC112268270 RAE1 RBM38 ENSG00000218018 CTCFL PMEPA1 NKILA RAB22A ENSG00000291067 STX16 STX16-NPEPL1 ENSG00000215440 GNAS GNAS-AS1 ENSG00000274491 ENSG00000275069 NELFCD ENSG00000285091 PRELID3B SYCP2 FAM217B PPP1R3D LOC105372703 MIR3195 LSM14B
PSMA7 SS18L1 ENSG00000130703 ADRM1 MIR4758 LAMA5 RPS21 RPS21-DT CABLES2 ENSG00000174403 MIR1-1HG SLCO4A1 AL357033.1 AL357033.3 ENSG00000277496 NTSR1 ENSG00000223669 OGFR OGFR-AS1 ENSG00000272259 ENSG00000225978 HAR1B ENSG00000274915 BIRC7 MIR3196
NKAIN4 ARFGAP1 CHRNA4 KCNQ2 PPDPF FNDC11 HELZ2 GMEB2 MHENCR STMN3 RTEL1 SLC2A4RG TPD52L2 ENSG00000268858 ENSG00000290226 DNAJC5 ZNF512B SAMD10 SOX18 LKAAEAR1 MYT1 PCMTD2 HSPA13 CXADR BTG3
C21orf91 MRPL39 JAM2 APP APP-DT ADAMTS1 ENSG00000156273 TIAM1 TIAM1-AS1 SOD1 ENSG00000234509 SCAF4 HUNK EVA1C SYNJ1 PAXBP1-AS1 OLIG2 OLIG1 AP000282.1 IFNAR2 IFNAR2-IL10RB ENSG00000223799 IL10RB IFNGR2 DNAJC28
DONSON RCAN1 ENSG00000288711 CBR3 CBR3-AS1 DOP1B AP000697.1 HLCS TTC3 PIGP VPS26C AP001412.1 BRWD1 ENSG00000255568 HMGN1 BACE2 MIR3197 ENSG00000184012 ENSG00000227702 RIPK4 ENSG00000289513 PRDM15 ABCG1 SLC37A1 PDE9A
NDUFV3 PDXK AP001053.1 CSTB RRP1 AATBC AGPAT3 ENSG00000288593 PFKL AP001062.1 AP001062.3 LRRC3 LRRC3-DT SUMO3 ITGB2 LINC00163 LINC00165 POFUT2 ENSG00000223768 COL18A1-AS1 COL18A1 MIR6815 SLC19A1 ENSG00000288885 AJ239328.1
LOC101928796 COL6A2 ENSG00000227438 FTCD AP001469.1 LSS MCM3AP-AS1 MCM3AP YBEY C21orf58 PCNT DIP2A ENSG00000289421 ENSG00000289511 TMEM121B LINC01664 CECR2 AC007666.2 BID MICAL3 PEX26 AC016027.1 ENSG00000288683 DGCR5 CA15P1
CLTCL1 ENSG00000287146 HIRA MRPL40 AC000068.2 AC000082.1 CLDN5 TBX1 COMT TXNRD2 ARVCF TANGO2 AC006547.2 ZDHHC8 RTN4R DGCR6L AC007663.3 ZNF74 SCARF2 SNAP29 PI4KA CRKL AIFM3 LZTR1 AC002470.1
P2RX6 ENSG00000284130 LRRC74B ENSG00000206145 ENSG00000290799 UBE2L3 YDJC SDF2L1 LOC107985532 ENSG00000284630 PPIL2 MAPK1 PPM1F ENSG00000286129 IGLV1-47 IGLV1-44 ZNF280B PRAME PRAME-AS IGLJ7 IGLC7 GNAZ BCR BCRP8 ZDHHC8BP
ENSG00000227755 ENSG00000224277 IGLL1 GUSBP11 ENSG00000290440 ZNF70 CHCHD10 SLC2A11 AP000350.5 MIF CABIN1 ADORA2A SNRPD3 GUCD1 GGT1 LOC124905092 SGSM1 KIAA1671 LOC105372969 ENSG00000285690 IGLL3P LRP5L GRK3 GRK3-AS1 SEZ6L
LOC105372971 HPS4 SRRD TPST2 Z99774.1 MIATNB ENSG00000275942 ENSG00000276991 MN1 PITPNB TTC28-AS1 ENSG00000277460 HSCB CHEK2 XBP1 Z93930.2 ZNRF3 ZNRF3-AS1 EMID1 RASL10A AP1B1 ENSG00000290778 NEFH AC000035.1 NIPSNAP1
CABP7 CABP7-DT MTMR3 CASTOR1 TBC1D10A SF3A1 CCDC157 RNF215 SEC14L2 GAL3ST1 PES1 SLC35E4 OSBP2 MORC2 TUG1 SMTN SELENOM INPP5J LIMK2 PATZ1 ENSG00000213888 EIF4ENIF1 AL096701.4 SFI1 MIR7109
PISD PRR14L YWHAH YWHAH-AS1 ENSG00000230866 RTCB FBXO7 SYN3 LARGE1 LARGE1-AS1 HMGXB4 TOM1 AL008635.1 MIR6069 HMOX1 RASD2 RBFOX2 MYH9 AL022313.2 EIF3D AL022313.4 CACNG2 ENSG00000234688 PVALB MPST
TST KCTD17 C1QTNF6 SSTR3 RAC2 ENSG00000272694 ELFN2 GGA1 PDXP ENSG00000100101 NOL12 TRIOBP H1-0 MICALL1 PICK1 SLC16A8 MAFF TMEM184B CSNK1E ENSG00000291015 JOSD1 GTPBP1 SUN2 CBX6 APOBEC3B
APOBEC3D APOBEC3F CBX7 PDGFB LOC124905119 SYNGR1 TAB1 MIEF1 TNRC6B ENSG00000272834 ST13 XPNPEP3 RBX1 EP300 MIR1281 EP300-AS1 CHADL RANGAP1 ZC3H7B TEF ACO2 TOB2 ENSG00000289841 CSDC2 LOC105373044
DESI1 XRCC6 SNU13 C22orf46P SREBF2 MIR33A SHISA8 CENPM SEPTIN3 TCF20 ENSG00000182057 LOC101927344 SERHL2 POLDIP3 Z93241.1 RNU12 ENSG00000289517 CYB5R3 ARFGAP3 PACSIN2 TTLL1 BIK TTLL12 Z82214.1 SCUBE1
LINC01639 PNPLA3 LINC00229 PRR5 PRR5-ARHGAP8 PHF21B NUP50 NUP50-DT KIAA0930 SIRAL2 FBLN1 ATXN10 LOC124905134 AL121672.3 GTSE1 GTSE1-DT ENSG00000288754 TBC1D22A TRCR1 BRD1 ZBED4 ALG12 CRELD2 BX539320.1 TTLL8
MOV10L1 PANX2 TRABD ENSG00000273137 MAPK12 MAPK11 DENND6B SBF1 NCAPH2 LMF2 SCO2 SYCE3 MAPK8IP2 ARSA ENSG00000289244 ENSG00000251322 ACR LOC105373100 CHL1 ENSG00000224318 TRNT1 LRRN1 SETMAR ITPR1 ITPR1-DT
BHLHE40 ARL8B EDEM1 AC026202.2 AC026202.3 LMCD1 ENSG00000227110 SSUH2 RAD18 THUMPD3 AC026191.1 SETD5 THUMPD3-AS1 LHFPL4 MTMR14 CPNE9 OGG1 CAMK1 TADA3 ARPC4 ARPC4-TTLL3 JAGN1 CRELD1 PRRT3 AC022007.1
IRAK2 TATDN2 ENSG00000272410 ENSG00000289763 GHRLOS ENSG00000276678 ATP2B2 SLC6A1 VGLL4 SYN2 PPARG MKRN2 CAND2 ENSG00000223398 HDAC11 HDAC11-AS1 FBLN2 LINC00620 XPC LSM3 SLC6A6 AC090952.2 MRPS25 CAPN7 COL6A4P1
SH3BP5 RFTN1 PLCL2 TBC1D5 LOC105376975 SATB1 ENSG00000228956 RAB5A EFHB KAT2B UBE2E2 UBE2E2-DT ENSG00000223791 RPL15 NKIRAS1 NR1D2 THRB ENSG00000228791 ENSG00000265028 ENSG00000272554 TOP2B MIR4442 NEK10 AC099535.2 EOMES
CMC1 AZI2 ZCWPW2 ENSG00000283563 RBMS3 TGFBR2 GADL1 STT3B ENSG00000288926 OSBPL10 CMTM8 AC097639.1 CMTM7 CRTAP SUSD5 CLASP2 DCLK3 LRRFIP2 ENSG00000290046 CTDSPL ITGA9-AS1 ENSG00000290076 VILL MYD88 OXSR1
ACVR2B ACVR2B-AS1 WDR48 SCN11A CSRNP1 AC092053.2 LOC105377035 SLC25A38 AC104850.2 AC092058.1 MYRIP CTNNB1 TRAK1 VIPR1 SS18L2 SEC22C ENSG00000289558 NKTR ZBTB47 ENSG00000230084 HHATL HHATL-AS1 HIGD1A ENSG00000280571 GASK1A
POMGNT2 SNRK ANO10 ABHD5 ENSG00000271192 AC006058.3 TCAIM AC104187.1 ZNF35 TMEM42 MIR564 TMEM158 LIMD1 ALS2CL PTH1R SETD2 ENSG00000227398 KIF9 KLHL18 PTPN23 PTPN23-DT ELP6 CSPG5 SMARCC1 DHX30
MAP4 CDC25A ZNF589 PLXNB1 TREX1 SHISA5 PFKFB4 COL7A1 SLC26A6 CELSR3 ENSG00000228350 NCKIPSD PRKAR2A PRKAR2A-AS1 SLC25A20 P4HTM LOC124909376 WDR6 DALRD3 USP19 LAMB2 KLHDC8B GPX1 NICN1 ENSG00000283189
APEH RNF123 MST1 GMPPB IP6K1 CAMKV MON1A RBM5 SEMA3F SEMA3F-AS1 SLC38A3 GNAI2 SEMA3B ENSG00000232352 MIR6872 IFRD2 TMEM115 LOC101928965 HEMK1 MAPKAPK3 MANF ENSG00000288988 PCBP4 ABHD14B ACY1
DUSP7 POC1A ALAS1 TWF2-DT TWF2 WDR82 GLYCTK PHF7 BAP1 NISCH NT5DC2 NEK4 STIMATE STIMATE-MUSTN1 PRKCD AC097015.1 DCP1A CACNA1D CHDH IL17RB ACTR8 CACNA2D3 ERC2 TASOR ARHGEF3
AC097358.2 IL17RD ARF4 DENND6A DENND6A-DT SLMAP FLNB ABHD6 KCTD6 AC116036.2 FHIT PTPRG CADPS SYNPR THOC7 ATXN7 SCAANT1 PSMD6 PRICKLE2 PRICKLE2-DT MAGI1 LRIG1 KBTBD8 AC020655.1 SUCLG2
SUCLG2-DT EOGT ENSG00000244513 MITF FOXP1 EIF4E3 PPP4R2 FAM86DP LINC02018 ENSG00000241622 ROBO2 ROBO1 GBE1 VGLL3 HTR1F LOC105377198 CGGBP1 ZNF654 LOC128031834 C3orf38 EPHA6 LOC124909397 CRYBG3 ENSG00000282527 TMEM45A
TFG SENP7 ZBTB11 ZBTB11-AS1 NXPE3 ALCAM ENSG00000242759 DUBR LINC01990 CD47 CIP2A DZIP3 PLCXD2 PHLDB2 C3orf52 SLC35A5 ATG3 RMP64 NEPRO-AS1 SIDT1 USF3 ZDHHC23 AC128687.2 ZBTB20 AC026341.1
ENSG00000288896 AC092468.1 IGSF11 B4GALT4 ARHGAP31 ARHGAP31-AS1 POGLUT1 GSK3B GSK3B-DT FSTL1 RABL3 GTF2E1 FAM162A MIX23 PARP9 DTX3L PARP14 SLC49A4 PDIA5 MYLK CCDC14 KALRN ITGB5 HEG1 SNX4
OSBPL11 FAM86JP LINC02614 AC092903.2 SLC41A3 SLC41A3-AS1 KLF15 ZXDC CHST13 PLXNA1 PODXL2 ENSG00000285600 ABTB1 MGLL EEFSEC RUVBL1 GATA2 RPN1 RAB7A ACAD9 ACAD9-DT EFCC1 RAB43 HMCES AC137695.3
ENSG00000206417 MBD4 IFT122 PLXND1 TMCC1 TMCC1-DT LOC124906284 ENSG00000249846 FAM86HP NUDT16 NUDT16-DT UBA5 ACAD11 CDV3 RAB6B SLCO2A1 EPHB1 PPP2R3A PCCB STAG1 STAG1-DT SLC35G2 LINC01210 DZIP1L NME9
MRAS CEP70 FAIM PIK3CB RBP1 NMNAT3 CLSTN2 SLC25A36 SPSB4 PXYLP1 ZBTB38 RASA2 LRRC78P ATP1B3 TFDP2 GK5 ATR TRPC1 PCOLCE2 CHST2 DIPK2A PLSCR4 PLSCR1 HLTF HLTF-AS1
HPS3 TSC22D2 SIAH2 ENSG00000289005 MED12L P2RY1 AC117394.2 ENSG00000289885 ARHGEF26 MISO1 SLC33A1 ENSG00000284952 LOC105374174 TIPARP LINC00886 LEKR1 LINC02029 LINC00881 ENSG00000289409 SHOX2 RSRC1 IQCJ-SCHIP1 IL12A C3orf80 IL12A-AS1
KPNA4 KRT8P12 PPM1L ENSG00000260572 NMD3 PDCD10 SERPINI1 ENSG00000206120 ACTRT3 AC078802.1 MYNN LRRC34 LRRIQ4 SEC62 FHL1P1 GPR160 PHC3 PRKCI SKIL TNIK ENSG00000279673 PLD1 FNDC3B ECT2 NLGN1
TBL1XR1 ZMAT3 GNB4 PEX5L TTC14 TTC14-DT CCDC39-AS1 CCDC39 FXR1 ATP11B ENSG00000240063 DCUN1D1 MCF2L2 SNHG33 KLHL24 MAP6D1 PARL RPSAP31 ENSG00000283765 EIF2B5 ENSG00000272721 AP2M1 VWA5B2 ALG3 EEF1AKMT4
EEF1AKMT4-ECE2 CAMK2N2 EIF4G1 FAM131A POLR2H THPO MAGEF1 LOC107986163 EHHADH MIR5588 MAP3K13 TMEM41A TMEM41A-DT SENP2 IGF2BP2 TRA2B ETV5 DGKG DNAJB11 TBCCD1 LINC02043 ST6GAL1 RPL39L LPP LPP-AS2
P3H2 P3H2-AS1 CLDN1 IL1RAP CCDC50 FGF12 FGF12-AS2 LOC102724877 ENSG00000232874 ENSG00000289385 CPN2 LRRC15 ATP13A3 ENSG00000233058 TMEM44 ENSG00000229334 LSG1 LINC01972 LINC01968 LOC124909475 XXYLT1 ACAP2 PPP1R2 AC069213.1 MIR6829
TNK2 ENSG00000224614 SDHAP1 TFRC UBXN7 UBXN7-AS1 RNF168 ENSG00000232065 PIGX CEP19 PAK2 PIGZ MELTF-AS1 MELTF DLG1 DLG1-AS1 AC128709.1 BDH1 RUBCN FYTTD1 LRCH3 DRC9 LMLN ENSG00000226435 ENSG00000291192
PIGG ZNF721 TMEM271 NEUID PCGF3-AS2 PCGF3-AS1 CPLX1 DGKQ IDUA FGFRL1 CTBP1-AS CTBP1 MAEA UVSSA AC147067.1 SLBP FGFR3 NSD2 NELFA ASPNAT MXD4 RNF4 FAM193A TNIP2 SH3BP2
ADD1 SLC75A1 ENSG00000249673 NOP14 GRK4 HTT HTT-AS MSANTD1 RGS12 ENSG00000286900 LRPAP1 FAM86EP ENSG00000253917 ENSG00000284727 ENSG00000290888 LYAR ZBTB49 STX18 STX18-AS1 MSX1 STK32B EVC CRMP1 JAKMIP1-DT WFS1
ENSG00000286176 PPP2R2C MAN2B2 MRFAP1L2 LINC02482 BLOC1S4 KIAA0232 TBC1D14 TADA2B CFAP184 GRPEL1 PSAPL1 AFAP1 LOC389199 SH3TC1 ACOX3 TRMT44 CPZ ENSG00000258507 HMX1 UNC93B8 FAM86KP LOC105369250 ENSG00000251624 ENSG00000284648
ZNF518B ENSG00000287154 RAB28 NKX3-2 ENSG00000246095 CPEB2 CPEB2-DT PROM1 QDPR LAP3 MED28 MED28-DT LCORL SLIT2 ADGRA3 DHX15 LGI2 PI4K2B ANAPC4 SEL1L3 RBPJ PCDH7 LINC02506 ARAP2 ARAP2-AS1
RELL1 PGM2 TBC1D1 KLF3 ENSG00000231160 FAM114A1 MIR574 KLHL5 RFC1 LIAS RPL9 SMIM14 SMIM14-DT PDS5A N4BP2 RBM47 APBB2 LIMCH1 LINC00682 ENSG00000285454 SHISA3 ATP8A1 ENSG00000260519 GUF1 GNPDA2
COMMD8 LOC107986277 CORIN NFXL1 NIPAL1 CNGA1 SLAIN2 OCIAD1 OCIAD2 SPATA18 SNORA26 DANCR LOC107986281 MIR4449 AC104066.4 RASL11B SCFD2 FIP1L1 ENSG00000282278 KIT KDR TMEM165 SRD5A3-AS1 CLOCK ENSG00000272969
CEP135 EXOC1-AS1 CRACD AASDH ENSG00000269921 PAICS PPAT HOPX REST ADGRL3 UBA6 UBA6-DT YTHDC1 GRSF1 DCK NPFFR2 ANKRD17 ANKRD17-DT CXCL1 ENSG00000250339 CXCL2 ENSG00000289241 MTHFD2L AC093677.2 EREG
CDKL2 G3BP2 USO1 NUP54 ENSG00000286074 SCARB2 FAM47E SOWAHB CCNI ENSG00000289496 ANXA3 ANTXR2 PRDM8 BMP3 RASGEF1B ENSG00000284516 SCD5 LIN54 PLAC8 ABRAXAS1 CDS1 WDFY3 WDFY3-AS2 C4orf36 AFF1
ENSG00000284968 KLHL8 PKD2 AC131944.1 ENSG00000289034 ABCG2 PPM1K PPM1K-DT HERC6 PYURF PIGY PIGY-DT HERC3 TIGD2 GPRIN3 SNCA SNCA-AS1 GRID2 ATOH1 SMARCAD1 SMARCAD1-DT PDLIM5 UNC5C ENSG00000271474 RAP1GDS1
ENSG00000214559 ENSG00000289532 TSPAN5 ENSG00000260641 EIF4E AC019131.1 ADH5 LOC100507053 MTTP TRMT10A DNAJB14 DDIT4L DDIT4L-AS1 SLC39A8 NFKB1 AF213884.3 MANBA CXXC4-AS1 TET2 PPA2 GSTCD INTS12 DKK2 PAPSS1 SGMS2
LEF1 LEF1-AS1 COL25A1 COL25A1-DT MCUB CASP6 PLA2G12A PITX2 AP1AR ENSG00000260526 TIFA NEUROG2 NEUROG2-AS1 AC106864.1 CAMK2D ARSJ SNHG8 SNORA24 PRSS12 SEC24D USP53 ENSG00000178636 GTF2IP12 ENSG00000291203 PDE5A
PRDM5 ENSG00000250344 QRFPR CCNA2 TRPC3-AS1 BBS12 ENSG00000224786 SPRY1 AC097462.3 MFSD8 ABHD18 LARP1B JADE1 AC018680.1 ELF2 ENSG00000288785 MGARP ENSG00000145391 CLGN ELMOD2 IL15 INPP4B USP38 USP38-DT OTUD4
ENSG00000151611 SLC10A7 ENSG00000288998 POU4F2 EDNRA TMEM184C ENSG00000251298 ARHGAP10 NR3C2 ENSG00000287292 LRBA-AS1 LRBA FHIP1A FHIP1A-DT FBXW7 MIR4453HG MIR4453 ARFIP1 TIGD4 ENSG00000287642 TRIM2 ENSG00000288637 TMEM131L DCHS2 LRAT
GUCY1A1 GUCY1B1 TMEM144 ETFDH C4orf46 FNIP2 RAPGEF2 TMEM192 CPE TLL1 DDX60 PALLD AC080188.1 SH3RF1 HPF1 AADAT GALNT7 GALNT7-DT HPGD ENSG00000251584 GPM6A VEGFC AC108169.1 DCTD WWC2
WWC2-AS2 CDKN2AIP ING2 ING2-DT STOX2 CENPU SLC25A4 SNX25 CFAP97 LRP2BP ANKRD37 CCDC110 ENSG00000249679 FAM149A CYP4V2 FLJ38576 FRG1 FRG1-DT PLEKHG4B SDHA CCDC127 ENSG00000260774 ENSG00000286001 ENSG00000248925 PDCD6
PDCD6-AHRR EXOC3 ENSG00000221990 SLC9A3-OT1 ENSG00000225138 MIR4456 TPPP ENSG00000289088 ZDHHC11B LOC124906471 BRD9 TRIP13 NKD2 MIR4635 SLC12A7 TERLR1 SLC6A19 CLPTM1L ENSG00000286388 LINC01511 ENSG00000271119 ENSG00000291055 ENSG00000188002 SDHAP3 IRX4
ENSG00000249116 ADAMTS16 ADAMTS16-DT NSUN2 SRD5A1 CFAP90 MTRR FASTKD3 LINC02212 ANKRD33B DAP DAP-DT DNAH5 TRIO ANKH ENSG00000272057 MARCHF11 RETREG1 AC022113.1 MYO10 LOC646012 PDZD2 GOLPH3 ENSG00000272086 MTMR12
ZFR SUB1 RAI14 SKP2 LMBRD2 NADK2 NIPBL NIPBL-DT GDNF ENSG00000248587 EGFLAM LIFR LIFR-AS1 MIR3650 OSMR ENSG00000249740 RICTOR ENSG00000289196 DAB2 ENSG00000289699 PTGER4 ENSG00000289540 OXCT1 ENSG00000248668 FBXO4
NIM1K PAIP1 NNT ENSG00000248092 EMB PARP8 ENSG00000289056 PELO ITGA1 ITGA2 ITGA2-AS1 SNX18 MCIDAS CCNO CCNO-DT IL6ST IL6ST-DT ENSG00000248727 MAP3K1 MIER3 GPBP1 ENSG00000289152 PLK2 RAB3C PDE4D
PDE4D-AS1 SMIM15 ENSG00000251279 ZSWIM6 ENSG00000288936 KIF2A ENSG00000288643 DIMT1 SHISAL2B NLN SGTB ERBIN ENSG00000269961 SREK1 AC025442.1 MAST4 PIK3R1 AK6 RAD17 TAF9 MARVELD2 OCLN ENSG00000250387 BDP1 MCCC2

Transcription factor: GLIS2 (GLIS family zinc finger 2)
